Gene set: scn1b
Organism: Homo sapiens
Source: Harmonizome dataset GeneRIF Biological Term Annotations
Set type: biological term
Association: gene-biological term associations from literature-supported statements describing functions of genes
Measurement: association by literature curation
sodium channel, voltage gated, type I beta subunit. Voltage-gated sodium channels are heteromeric proteins that function in the generation and propagation of action potentials in muscle and neuronal cells. They are composed of one alpha and two beta subunits, where the alpha subunit provides channel activity and the beta-1 subunit modulates the kinetics of channel inactivation. This gene encodes a sodium channel beta-1 subunit. Mutations in this gene result in generalized epilepsy with febrile seizures plus, Brugada syndrome 5, and defects in cardiac conduction. Multiple transcript variants encoding different isoforms have been found for this gene.[provided by RefSeq, Oct 2009] (NCBI Entrez Gene Database, 6324)

Genes (3):
GABRG2, SCN1A, SCN1B
